Fanconi anemia complementation group N
Rattus norvegicus, Alliance of Genome Resources disease annotations

A Fanconi anemia that has material basis in compound heterozygous mutation in the PALB2 gene on chromosome 16p12.

Identifier: DOID:0111094
Synonyms: FANCN
Parent terms: is a monogenic disease; is a Fanconi anemia
Evidence codes: IEA electronic annotation

Associated genes (1):
- Palb2 (partner and localizer of BRCA2): implicated via orthology, IEA based on PALB2 (Hsa)
